microRNA: rno-miR-1298
Species: Rattus norvegicus
Database: miRDB v6.0
Method: targets predicted by MirTarget, scored from 50 to 100; a score above 80 is most likely real

Predicted targets, score 80 to 90 (19):
- Serpinf2 (serpin family F member 2)
- Lrrtm3 (leucine rich repeat transmembrane neuronal 3)
- Vsx1 (visual system homeobox 1)
- Zfp68 (zinc finger protein 68)
- Rfx6 (regulatory factor X, 6)
- Tmed5 (transmembrane p24 trafficking protein 5)
- Tenm2 (teneurin transmembrane protein 2)
- E2f4 (E2F transcription factor 4)
- Armc8 (armadillo repeat containing 8)
- Taldo1 (transaldolase 1)
- Irs1 (insulin receptor substrate 1)
- Ciz1 (CDKN1A interacting zinc finger protein 1)
- Btbd3 (BTB domain containing 3)
- Slc46a3 (solute carrier family 46, member 3)
- Ptprz1 (protein tyrosine phosphatase, receptor type Z1)
- Cox17 (cytochrome c oxidase copper chaperone COX17)
- Vmp1 (vacuole membrane protein 1)
- Tigar (TP53 induced glycolysis regulatory phosphatase)
- Fezf1 (Fez family zinc finger 1)

Predicted targets, score 90 to 100 (2):
Fam98a, Cidec
